19855078-TableS5
Homo sapiens, Harmonizome dataset GeneSigDB Published Gene Signatures

Study: PMID:19855078
Link: http://genesigdb.org/genesigdb/signaturedetail.jsp?signatureId=19855078-TableS5
Set type: PubMedID
Association: gene-PubMedID associations by PubMedID of publication reporting gene signature
Measurement: association by data aggregation

Genes (75):
ADCY2, AGGF1, ANAPC2, ATF3, ATIC, B4GALNT3, BSDC1, C16orf46, CACNA1S, CC2D1B, CDADC1, CDK6, CDKN1C, CHEK1, CRABP2, CRCP, CYP26B1, DMRT3, DNAJA1, EIF3H, EN1, ENTPD6, FAM120A, GLDC, GSK3A,
HOXA11, HOXB8, ICAM5, INSYN2A, ITPKB, KCNK10, KYAT3, LENG1, LRP12, MAEL, MBL2, MIR1915HG, NALF2, NOG, NPAS3, NR2F2, NR3C1, PCDHB15, PDHX, PHLPP1, PITRM1, PROM1, RALA, RAPGEF3, RGS2,
RNF19A, RNF6, RPF1, RPH3AL, RRM2B, SHOX, SIGIRR, SLC16A6, SLC25A22, SLC2A4RG, SLC6A17, SOCS4, SRP72, SYN1, TEX30, TOP2B, TPST1, TRABD, TRAF3IP3, TWF1, WNT6, ZCCHC9, ZFP41, ZNF577, ZNF767P
